Relations of Homo sapiens ZNF2 in MSigDB transcription factor motif sets, through Pathway Commons

ZNF2 has its expression controlled by CREB1; NRF1.